# purR-1 iModulon

Organism: Salmonella enterica Typhimurium LT2
Source: iModulonDB, dataset core
Method: independent component analysis of an RNA expression compendium
Expression variance explained: 0.64%

Member genes:
- carA (STM0066): carbamoyl-phosphate synthetase, glutamine-hydrolysing small subunit [Nucleotide transport and metabolism]
- purK (STM0533): phosphoribosylaminoimidazole carboxylase = AIR carboxylase, CO(2)-fixing subunit [Nucleotide transport and metabolism]
- purE (STM0534): phosphoribosylaminoimidazole carboxylase = AIR carboxylase, catalytic subunit [Nucleotide transport and metabolism]
- purB (STM1232): adenylosuccinate lyase [Nucleotide transport and metabolism]
- ydhC (STM1428): putative MFS family transport protein [Amino acid transport and metabolism]
- purR (STM1430): transcriptional repressor for pur regulon, glyA, glnB, prsA, speA (GalR/LacI family) [Transcription]
- purT (STM1883): phosphoribosylglycinamide formyltransferase 2 [Nucleotide transport and metabolism]
- purF (STM2362): amidophosphoribosyltransferase [Nucleotide transport and metabolism]
- cvpA (STM2363): membrane protein required for colicin V production [Function unknown]
- purC (STM2487): phosphoribosylaminoimidazole-succinocarboxamide synthetase [Nucleotide transport and metabolism]
- purM (STM2499): phosphoribosylaminoimidazole synthetase [Nucleotide transport and metabolism]
- purN (STM2500): polyphosphate kinase [Nucleotide transport and metabolism]
- purG (STM2565): phosphoribosylformylglycinamidine synthetase [Nucleotide transport and metabolism]
- gcvP (STM3053): glycine cleavage complex protein P [Amino acid transport and metabolism]
- gcvH (STM3054): glycine cleavage complex protein H [Amino acid transport and metabolism]
- gcvT (STM3055): glycine cleavage complex protein T [Amino acid transport and metabolism]
- STM3333: putative purine-cytosine permease [Nucleotide transport and metabolism]
- STM3633: putative bacterial regulatory protein [Transcription]
- yicE (STM3747): putative NCS2 family purine/xanthine transport protein [Nucleotide transport and metabolism]
- yieG (STM3851): putative xanthine/uracil permeases family [Function unknown]
- purD (STM4175): phosphoribosylglycinamide synthetase [Nucleotide transport and metabolism]
- purH (STM4176): phosphoribosylaminoimidazolecarboxamide formyltransferase [Nucleotide transport and metabolism]
- yjcD (STM4268): putative xanthine/uracil permease family [Function unknown]

Regulator: purR
Category: Uncharacterized
Overlap with the known regulon: precision 54%, recall 83%
